# amyloid fibril formation

Organism: Drosophila melanogaster
Source: Gene Ontology annotations
Aspect: biological process
Evidence codes: IMP mutant phenotype

The generation of amyloid fibrils, insoluble fibrous protein aggregates exhibiting beta sheet structure, from proteins.

Genes annotated directly (3):
- Rbfox1 (RNA-binding Fox protein 1): involved in, IMP PMID:29358748
- CG10375 (uncharacterized protein): involved in, IMP PMID:41615743
- Trl (Trithorax-like): involved in, IMP PMID:9878427

Identifier: GO:1990000
Parent terms: is a protein metabolic process; is a supramolecular fiber organization
